Regulator: Olig2 (oligodendrocyte transcription factor 2)
Species: Mus musculus
Database: RegNetwork

Targets (13):
- Gad1 (glutamate decarboxylase 1)
- Gfap (glial fibrillary acidic protein)
- Id2 (inhibitor of DNA binding 2)
- Id4 (inhibitor of DNA binding 4)
- Nes (nestin)
- Neurog2 (neurogenin 2)
- Nkx2-2 (NK2 homeobox 2)
- Olig2 (oligodendrocyte transcription factor 2)
- Shh (sonic hedgehog signaling molecule)
- Sox10 (SRY (sex determining region Y)-box 10)
- Sox8 (SRY (sex determining region Y)-box 8)
- Tbce (tubulin-specific chaperone E)
- Tcf3 (transcription factor 3)
